Negative Regulation of Protein Catabolic Process (GO:0042177)
Homo sapiens, Enrichr library GO Biological Process 2026

Set type: genes annotated to a Gene Ontology biological process
Resource: http://www.geneontology.org/

Genes (74):
ADGRB1, AGAP2, ALAD, ANXA2, ATRAID, AZIN1, AZIN2, CDK5RAP3, CDKN2A, CST3, CTSA, CYP51A1, DAB2IP, DMWD, EGFR, F8A1, FLNA, FMN2, FURIN, GABARAPL2, HFE, HIPK2, HMGCR, HSP90AB1, IL10,
INS, IRAK3, KAT2B, LAMP3, MAD2L1, MAD2L2, MARCHF7, MDM4, NELL1, NQO1, OPHN1, PCSK5, PDCL3, PHB1, PHF20L1, PIN1, PML, PRKCG, PSME3IP1, PSMF1, PTPN3, QRICH2, RGP1, RIC1, RILP,
ROCK1, RPL11, RPL23, RPL5, RPS7, SERPINB12, SF3B3, SGTA, SIRT2, SNCA, SNRNP70, SNX12, SNX3, TAF1, TIMP1, TIMP2, TIMP3, TIMP4, TRIM39, TRIM40, UFSP2, USP14, USP5, WDR20
